ribosomal large subunit biogenesis
Mus musculus, miEAA, miRPathDB GO Biological process mature

microRNAs (3):
mmu-miR-1a-3p, mmu-miR-206-3p, mmu-miR-222-3p
